Organism: Xenopus tropicalis
Source: Gene Ontology annotations
Aspect: biological process
Evidence codes: IBA biological aspect of ancestor

Genes annotated directly (1):
- ifih1 (interferon induced, with helicase C domain 1): involved in, IBA

GO term: MDA-5 signaling pathway
The series of molecular signals initiated by the binding of dsRNA from another organism to the cytoplasmic pattern recognition receptor (PRR) MDA-5 (also known as IFIH1). MDA-5 detects RNA synthesized during viral replication or shed by non-viral pathogens, and triggers a signaling pathway to protect the host against infection, for example by inducing the expression of cytokines.
Identifier: GO:0039530
Synonyms: IFIH1 signaling pathway; MDA-5 signalling pathway; melanoma differentiation-associated gene 5 signaling pathway
Parent terms: is a cytoplasmic pattern recognition receptor signaling pathway
